# GO0031225 anchored to membrane

Organism: Homo sapiens
Source: miEAA, miRWalk GO mature

microRNAs (47):
hsa-let-7a-5p hsa-let-7b-5p hsa-miR-1-3p hsa-miR-103a-3p hsa-miR-122-5p hsa-miR-124-3p hsa-miR-130b-3p hsa-miR-132-3p hsa-miR-133a-3p hsa-miR-138-5p hsa-miR-142-3p hsa-miR-145-5p hsa-miR-148a-3p hsa-miR-148b-3p hsa-miR-155-5p hsa-miR-15a-5p hsa-miR-15b-5p hsa-miR-16-5p hsa-miR-181c-3p hsa-miR-182-5p hsa-miR-192-5p hsa-miR-193b-3p hsa-miR-204-5p hsa-miR-21-5p hsa-miR-210-3p
hsa-miR-215-5p hsa-miR-219a-5p hsa-miR-222-3p hsa-miR-25-3p hsa-miR-26b-5p hsa-miR-28-5p hsa-miR-29a-3p hsa-miR-30a-5p hsa-miR-335-5p hsa-miR-34a-5p hsa-miR-34c-5p hsa-miR-361-5p hsa-miR-372-3p hsa-miR-373-3p hsa-miR-375-3p hsa-miR-423-3p hsa-miR-423-5p hsa-miR-615-3p hsa-miR-7-5p hsa-miR-744-5p hsa-miR-877-3p hsa-miR-877-5p
